1-phosphatidylinositol-4,5-bisphosphate 3-kinase activity
Xenopus tropicalis, Gene Ontology annotations

Catalysis of the reaction: a 1-phosphatidyl-1D-myo-inositol 4,5-bisphosphate + ATP = a 1-phosphatidyl-1D-myo-inositol 3,4,5-trisphosphate + ADP + H+.

Identifier: GO:0046934
Synonyms: phosphatidylinositol-4,5-bisphosphate 3-kinase activity
Parent terms: is a phosphatidylinositol kinase activity
Aspect: molecular function
Evidence codes: IBA biological aspect of ancestor; IEA electronic annotation

Genes annotated directly (4):
- pik3c2a (phosphatidylinositol-4-phosphate 3-kinase catalytic subunit type 2 alpha): enables, IEA
- pik3ca (phosphatidylinositol-4,5-bisphosphate 3-kinase catalytic subunit alpha): enables, IEA; IBA
- pik3cb (phosphatidylinositol-4,5-bisphosphate 3-kinase catalytic subunit beta): enables, IEA
- pik3cg (phosphatidylinositol-4,5-bisphosphate 3-kinase catalytic subunit gamma): enables, IEA; IBA
